Set: heart function tests
Species: Homo sapiens
Database: Harmonizome dataset GAD Gene-Disease Associations
Description: A heart function measurement is a measurement of some heart function or process typically used to establish normal heart function or in process of diagnosis (Experimental Factor Ontology, EFO_0004311)
Set type: disease
Association: gene-disease associations curated from genetic association studies
Measurement: genetic association by data aggregation from genome-wide association and other genetic association studies

Genes (15):
SCN5A, NFIA, TKT, CASQ2, TBX5, SIPA1L1, PRKCA, LRIG1, KLF12, CRIM1, GOSR2, SETBP1, SCN10A, VTI1A, HEATR5B
